purine nucleoside catabolic process
Homo sapiens, Gene Ontology annotations

The chemical reactions and pathways resulting in the breakdown of purine nucleoside, one of a family of organic molecules consisting of a purine base covalently bonded to a sugar ribose (a ribonucleoside) or deoxyribose (a deoxyribonucleoside).

Identifier: GO:0006152
Synonyms: purine nucleoside breakdown; purine nucleoside catabolism; purine nucleoside degradation
Parent terms: is a nucleoside catabolic process; is a purine nucleoside metabolic process; is a purine-containing compound catabolic process
Child terms with annotated genes: purine deoxyribonucleoside catabolic process (3); purine ribonucleoside catabolic process (6)
Aspect: biological process
Evidence codes: IDA direct assay

Genes annotated directly (1):
- NUDT1 (nudix hydrolase 1): involved in, IDA PMID:11139615

Further genes annotated to more specific terms (7):
XDH, ADA2, MAPDA, ENPP4, ADA, GDA, PNP
